GO term: olfactory bulb interneuron differentiation
Species: Homo sapiens
Database: Gene Ontology annotations
Description: The process in which a neuroblast acquires specialized features of an interneuron residing in the olfactory bulb.
Identifier: GO:0021889
Parent terms: is a central nervous system neuron differentiation; part of olfactory bulb development
Child terms with annotated genes: olfactory bulb interneuron development (4)
Aspect: biological process
Evidence codes: IEA electronic annotation; ISS sequence or structural similarity

Genes annotated directly (2):
- SALL1 (spalt like transcription factor 1): involved in, ISS
- ERBB4 (erb-b2 receptor tyrosine kinase 4): involved in, ISS; IEA

Further genes annotated to more specific terms (4):
ROBO2, WNT5A, SLIT2, ROBO1
